Organism: Xenopus laevis
Source: Alliance of Genome Resources disease annotations
Evidence codes: IEA electronic annotation

Associated genes (2):
- stx11.L (syntaxin 11 L homeolog): implicated via orthology, IEA based on STX11 (Hsa)
- stx11.S (syntaxin 11 S homeolog): implicated via orthology, IEA based on STX11 (Hsa)

Disease: familial hemophagocytic lymphohistiocytosis 4
A hemophagocytic lymphohistiocytosis that has material basis in an autosomal recessive mutation of the STX11 gene on chromosome 6q24.2.
Identifier: DOID:0110924
Synonyms: FHL4; HLH4; HPLH4; STX11-RELATED CONDITION
Parent terms: is a autosomal recessive disease; is a Familial Hemophagocytic Lymphohistiocytoses
